Gene list: BL4907 (SUB1)
Species: Homo sapiens
Database: Harmonizome dataset NURSA Protein Complexes
Set type: protein complex
Association: protein-protein complex associations by identification of protein in complex recovered using IP-MS
Measurement: protein complex by immuno-precipitation followed by mass spectrometry

Genes (33):
- TUBA1C (tubulin alpha 1c)
- TUBB (tubulin beta class I)
- SARS1 (seryl-tRNA synthetase 1)
- ACTB (actin beta)
- TARDBP (TAR DNA binding protein)
- HSP90AB1 (heat shock protein 90 alpha family class B member 1)
- PCMT1 (protein-L-isoaspartate (D-aspartate) O-methyltransferase)
- HSPA5 (heat shock protein family A (Hsp70) member 5)
- PTBP1 (polypyrimidine tract binding protein 1)
- PCBP1 (poly(rC) binding protein 1)
- DSG1 (desmoglein 1)
- RPL7 (ribosomal protein L7)
- HNRNPK (heterogeneous nuclear ribonucleoprotein K)
- CLCF1 (cardiotrophin like cytokine factor 1)
- NFYA (nuclear transcription factor Y subunit alpha)
- TUBB4B (tubulin beta 4B class IVb)
- DCD (dermcidin)
- NUMA1 (nuclear mitotic apparatus protein 1)
- CTSD (cathepsin D)
- SUB1 (SUB1 regulator of transcription)
- HSPA1A (heat shock protein family A (Hsp70) member 1A)
- TRIM21 (tripartite motif containing 21)
- MAD1L1 (mitotic arrest deficient 1 like 1)
- RPL8 (ribosomal protein L8)
- HSPA8 (heat shock protein family A (Hsp70) member 8)
- FAM124B (family with sequence similarity 124 member B)
- TOP2A (DNA topoisomerase II alpha)
- GAPDH (glyceraldehyde-3-phosphate dehydrogenase)
- LMNA (lamin A/C)
- UBQLN1 (ubiquilin 1)
- RARS1 (arginyl-tRNA synthetase 1)
- DSP (desmoplakin)
- FHL3 (four and a half LIM domains 3)
